# hydrolase activity, acting on glycosyl bonds

Organism: Saccharomyces cerevisiae S288C
Source: Gene Ontology annotations
Aspect: molecular function
Evidence codes: IEA electronic annotation

Catalysis of the hydrolysis of any glycosyl bond.

Genes annotated directly (2):
- CRH1 (transglycosylase): enables, IEA
- UTR2 (chitin transglycosylase UTR2): enables, IEA

Further genes annotated to more specific terms (59):
AMS1 SKN1 MAG1 MRX18 IMA5 ROT2 TOS1 SCW4 EGT2 DCW1 IMA1 BGL2 MAL32 PGU1 DSE2 SUC2 MNL1 MAL12 IMA3 TOH1 GLC3 GDB1 IMA4 SGA1 KRE6
NTH2 IMA2 EXG1 NTG1 EGH1 DSE4 ATH1 CRR1 ACF2 CTS2 EXG2 URH1 DFG5 SIM1 SCW11 CWH41 MNL2 SPR1 OGG1 UTH1 GTB1 NTH1 POA1 YMR196W STA1
PNP1 NTG2 SCW10 LOG1 SUN4 UNG1 MNS1 NCA3 CTS1

Identifier: GO:0016798
Synonyms: glycosidase activity
Parent terms: is a hydrolase activity
Child terms with annotated genes: hydrolase activity, hydrolyzing O-glycosyl compounds (52); hydrolase activity, hydrolyzing N-glycosyl compounds (9)
